intracellular membrane-bounded organelle
Candida parapsilosis CDC317, Gene Ontology annotations

Organized structure of distinctive morphology and function, bounded by a single or double lipid bilayer membrane and occurring within the cell. Includes the nucleus, mitochondria, plastids, vacuoles, and vesicles. Excludes the plasma membrane.

Identifier: GO:0043231
Synonyms: intracellular membrane-enclosed organelle
Parent terms: is a membrane-bounded organelle; is a intracellular organelle
Child terms with annotated genes: nucleus (302); mitochondrion (83); vacuole (38); endoplasmic reticulum (50); Golgi apparatus (29); cis-Golgi network (2); microbody (10); intracellular vesicle (19)
Aspect: cellular component
Further genes annotated only to more specific terms: 505
Evidence codes: IEA electronic annotation

Genes annotated directly (1):
- PDA1 (pyruvate dehydrogenase (acetyl-transferring) subunit E1 alpha): located in, IEA
